Greig cephalopolysyndactyly syndrome
Homo sapiens, DISEASES (Jensen lab), knowledge channel; confidence from 1 to 5

An acrocephalosyndactylia that has material basis in mutation in the GLI3 gene which results in abnormal development located in limb, located in head, located in face.

Identifier: DOID:14761
Synonyms: cephalopolysyndactyly syndrome; GCPS; Greig cephalopolysyndactyly (GCPS) syndrome; Greig syndrome; polysyndactyly with peculiar skull shape; polysyndactyly with peculiars skull shape
Parent terms: is a autosomal dominant disease; is a acrocephalosyndactylia; is a syndrome

Genes annotated directly (1):
- GLI3 (GLI family zinc finger 3): confidence 5, MedlinePlus
